Gene set: metal metabolism disorder
Species: Homo sapiens
Database: Harmonizome dataset DISEASES Curated Gene-Disease Association Evidence Scores
Description: An inherited metabolic disorder that involves metabolic disturbances in the processing or distribution of dietary minerals. (Human Disease Ontology, DOID_896)
Set type: disease
Association: gene-disease associations by integrating evidence from manual literature curation
Measurement: association by literature curation

Genes (10):
- ATP7A (ATPase copper transporting alpha)
- ATP7B (ATPase copper transporting beta)
- CACNA1S (calcium voltage-gated channel subunit alpha1 S)
- HAMP (hepcidin antimicrobial peptide)
- HFE (homeostatic iron regulator)
- HJV (hemojuvelin BMP co-receptor)
- PRNP (prion protein (Kanno blood group))
- SCN4A (sodium voltage-gated channel alpha subunit 4)
- SLC40A1 (solute carrier family 40 member 1)
- TFR2 (transferrin receptor 2)
